dITP diphosphatase activity
Candida albicans SC5314, Gene Ontology annotations

Catalysis of the reaction: dITP + H2O = dIMP + H+ + diphosphate.

Identifier: GO:0035870
Synonyms: 2'-deoxyinosine-5'-triphosphate pyrophosphohydrolase activity; deoxyinosine triphosphate pyrophosphatase activity; dITP pyrophosphatase activity
Parent terms: is a nucleoside triphosphate diphosphatase activity
Aspect: molecular function
Evidence codes: IBA biological aspect of ancestor

Genes annotated directly (1):
- HAM1 (nucleoside triphosphate pyrophosphohydrolase): enables, IBA
